Gene set: IZ in superolateral temporal cortex
Species: Homo sapiens
Database: Harmonizome dataset Allen Brain Atlas Prenatal Human Brain Tissue Gene Expression Profiles
Set type: tissue
Association: gene-tissue associations by differential expression of gene across tissues
Measurement: gene expression by microarray

High expression (388):
TMPRSS11F, OR4C45, TESPA1, HDGFL2, PON1, ZNF417, CHD8, SFSWAP, MIR646HG, ELK4, ZNF462, CDH4, HOXD12, DAAM2, HNRNPUL2, ADAMTS10, UTF1, LAD1, FLJ43681, NACA, IDO1, HLA-F-AS1, TMEM92, SLC2A1, ETS1,
SCP2D1-AS1, URI1, CEP85L, AFAP1L1, BTF3, ZNF468, STK10, ZYX, APLN, CD86, RPL12, ANKRD36B, GUSBP11, CCL17, ZNF236, CCL20, TAGLN, ANKRD52, SLC22A14, CDH3, ADM, ANKRD36BP2, CD226, NACA4P, C6orf132,
SMA4, SLC22A23, MIXL1, RPL23AP53, ITGB2, AAK1, ADRA2A, NSFP1, MCUR1, NACA2, TSSK1B, TTTY15, C1QC, GUCA2B, SRRM2, BRD10, PRAF2, KMT2E, RPL23A, MMP25, MAU2, MCCD1, LOC648771, ZRSR2, CFHR1,
FTL, SAA4, SH3TC1, DPEP2, SPEN, ASPH, SH2B3, CCL4, ARHGAP21, RTP5, DDX10, CAVIN2, HHIPL2, MYOZ2, DIPK2B, SIGLEC8, MMRN2, FLT1, RPL29P2, GRK4, ITGA1, PDE6H, APPL1, UBA52, IL4R,
FOXO3, SDR16C6P, IDO2, VSIG4, ADORA3, FAM133B, GIMAP7, APBB1IP, OR10K1, GLTPD2, KDR, TM4SF18, NAA35, MCM3AP-AS1, COL28A1, CD180, ARHGDIB, TM4SF1, KRTAP5-8, LOC157562, CD300LF, CELSR2, DOCK2, PCDHGB6, CD84,
RETNLB, SFTA1P, SAMSN1, HHEX, SLCO2B1, ABCB1, GOLGA2P3Y, IL18BP, TRIM15, CA1, AMOTL2, NCR2, GOLGA6L5P, CD1B, ELAPOR1, RPS2, SLC16A3, ZNF560, KCNA2, GIMAP5, TAGAP, ZSCAN21, TTC28, SKOR1, RSF1,
ACTA2, PLCL1, ZNRF4, EDN1, KRT17P5, RBM33, SLC5A3, CCL3L1, LMCD1, ABCC9, ICAM2, FOLR2, VANGL2, TRIM63, ESAM, NCF4, FAM186B, NAA16, PLXNA2, SP100, CCL3, SNORD81, PECAM1, PSMA8, GIMAP1,
SERPINE2, TFF3, PTGDR2, TLK2, KHSRP, VCPIP1, CYTOR, GOLGA8J, YBX1, ECSCR, KLK12, STRA6, HPSE, SLC38A5, MTF2, LINC00670, HCK, LAPTM5, RAB3GAP1, CDK13, KMT2A, CUX2, RPL36, ADORA2A, LVRN,
PATL2, BACH1, ACAN, RPL19, GPR4, ZNF841, C3P1, MN1, POM121B, TMEM185A, PLXNA4, FERMT3, NR5A1, C11orf40, RNF150, CD34, FPR1, WASL, GBP3, ST6GAL1, CH25H, SRSF4, RPL29, IL12B, GGT5,
PLA2G7, CORO2B, LOC283788, TMPRSS7, FTH1, FRG2, SPTA1, TTLL7, XAF1, ITGAX, LINC00917, PRG2, OR5K3, CNNM2, SAMD10, UPF3B, SPATA31D3, IPO5P1, ECM1, SRARP, IL6R, PALS2, GPX5, OSGIN1, MAGEB18,
MLKL, CD200R1, LOC441728, CLLU1, PHF7, NEMF, MOGAT2, SLC38A11, KDM7A, CMTR2, TEX55, DLEU7, MRC1, ARL11, SYK, SNTG2, USP42, FCGR1BP, AKR1D1, EMCN, SPATA31H1, GATA2, LY86, RPL22, CD96,
RPS18, PIK3AP1, VASH2, GPR179, ADGRL4, TFCP2L1, OR5C1, SEC14L3, TREM2, LINC02877, RPL37, CLEC2A, HIC1, TMIGD1, TOX4, SEC63, TBC1D29P, GTPBP2, FN1, KRABD2, ITGA10, BTF3P11, USP54, HDX, GATA5,
GIMAP4, MTMR3, FRMD4B, GIMAP8, DCHS1, FAM110D, VWF, LCE2C, HSPA12B, CLEC14A, MS4A7, SACK1A, C9orf152, PLA2G2C, C19orf38, MYMK, MYO1F, CLDN5, TGS1, LIF, ACVRL1, MS4A12, GPT, ADCY4, RPL38,
AHDC1, TAF3, ADGRF5, STARD8, CBFA2T2, RPL18AP3, CST6, ROBO4, CA5A, ARHGAP8, CRYBB1, ARHGAP30, ZNF608, SRRM5, RPS13, SPHK2, LOC401242, LINC00479, ST6GALNAC1, CCR1, TNIP1, RPL39, BCL6B, CA2, FOXN2,
MYH13, CTRC, GP5, SLC11A1, CIRSR, SPAG11B, ALPK3, EDNRA, RPTOR, GOLGA6L9, GPR171, RPL34-DT, TPP2, SHANK2-AS3, IFI16, IGSF6, ATP6V0E2, ST3GAL6, SLC4A9, ZFAS1, KMO, SLC9A2, IFITM1, SPPL2C, RCSD1,
FAM9B, ZNF3, OSM, CD14, RPL21, PSMB11, COL20A1, INTS4P2, ERICH1, GANAB, CD53, STX2, MCAM

Low expression (287):
ATAD1, SPESP1, ENTPD2, FAM182B, PIGC, GLRX3, ACTR3C, POLR2K, PSMA6, PCP2, DCUN1D1, TARS1, PAQR4, PPOX, UBL5, HINT1, RUSC1-AS1, FBXL9P, ZNF837, B9D1, WASH2P, CARINH, CDC42SE1, RAB36, NDUFB2,
SLC25A19, SMIM19, HLA-DQB2, AZI2, DNAJC19, NOP10, EMC6, RNF121, PHOSPHO2, TCTN1, MAP1LC3BP1, DNAJA2, ARMC10, TMEM67, TIMM8B, DNPH1, BNIP1, HES4, BAK1, CFAP144P1, PRADC1, IFT43, DENND1B, COPS9, NDUFB3,
TMEM41B, SMIM12, KLHL12, TIMM23, PPID, GXYLT2, TMEM106C, GALNT3, TTC19, MLH1, UQCR11, TMED10, VPS25, KHDC1, COPS4, PRMT9, TUSC2, TEX30, TFE3, YARS2, DR1, CCNB3, MSTN, NR0B2, NUDT22,
EPDR1, C19orf12, CCT2, NRBP2, DNAJB4, HIGD1A, SNHG10, ENDOV, IPO4, DSG2, CENPS, PPP3CA-DT, KNCN, MLF1, GGH, COXFA4, POU2F3, ATP6V1E2, MRPS12, CABCOCO1, LIG3, H4C3, GLO1, MAIP1, DYNC2LI1,
UTP15, PLA2G12A, PPIAL4G, FASTK, WDR31, RAB5IF, TUBE1, BAD, ZNF331, OR51G2, LOC729739, PSTK, FBXW9, IQCK, GGPS1, REXO2, AKIP1, NDUFB7, CDNF, ZDHHC16, COPS2, PUS10, HAX1, FARS2, USP24,
ACYP1, C22orf15, PSPH, PIWIL2, MTRF1, FITM2, TMEM17, NABP2, NUDT2, ZNF576, TAF12, TRAF3IP2-AS1, C7, TMED3, ZC2HC1C, ATP5MF, CFAP91, DNAAF19, SMPD2, LRAT, LINC00602, MTO1, ANKEF1, GCAT, STK39,
SHROOM2, SLC60A2, PYCR3, FICD, MORN5, APEH, RARS2, FUT2, BOLA2, TMEM116, SDHAF1, URB1-DT, PIGK, CLBA1, TPGS1, ZMYND10, OXR1, ST20-AS1, SELENOH, S100PBP, SLC50A1, METTL21A, RAP1B, POLR3K, CIAO2B,
PCSK6, SNX16, TMEM42, QTGAL, CYSTM1, CTSLP6, SPIN3, MRPL55, CCT4, ABHD13, TMEM208, ATG4A, PMS2P4, IFT70A, MRPL17, SPHAR, ZNF296, RBBP7, MPG, HOXC12, CROCCP2, DNALI1, POLR2L, LOC729973, TAF11,
RPS19BP1, LOC100289143, NDUFA13, UBE2E3, C6orf120, COPS8, BMP10, MTERF2, C1GALT1, TTC5, PHPT1, ABCC10, FSTL3, ZNF571, NIF3L1, MMGT1, AP2B1, PRLH, C11orf71, NUBPL, ODF4, COQ4, REG1B, RBX1, CDK14,
HSD11B2, RNF7, ARIH2OS, FAM149B1, RIBC1, PCCB, HDC, SBDSP1, TNFRSF13C, NADK2, ZNF771, GRWD1, HACD4, KNG1, MAPK9, SELENOF, CCDC74A, SNRNP25, TEX261, POPDC2, ZDHHC23, TRNT1, ALKBH6, SCCPDH, NDUFB6,
ZNG1E, ACAP1, HDDC2, ZNF684, SSNA1, DYNLL1, COA3, PABPC5, MKKS, DNAJC25, RPP38-DT, TMEM107, MZT1, HMBS, MRPS11, PIN1, AVPI1, PPIL1, DRC10, LANCL2, SELENOI, UQCC2, AURKAIP1, PCED1A, SLC3A1,
MAP1LC3B, NPHP1, KIF9, LINC00467, CCDC74B, DENND6B, ZDHHC12, ELL3, NEU3, TSR3, YWHAQ, PIM3
